Set: G70994MS
Species: Homo sapiens
Database: Harmonizome dataset GlyGen Glycosylated Proteins
Link: https://glygen.org/glycan/G70994MS
Set type: glycan
Association: protein-ligand (chemical) associations curated from protein association studies
Measurement: association by literature curation

Genes (373):
SRCAP, SBNO1, CSRNP2, SYNE2, POC5, PSIP1, RBBP4, CELF2, STAT3, BACH2, ATXN7, TNRC6A, PPP1R12A, MYH11, MTMR1, RELA, PDLIM7, CDKN2AIP, REL, MIDEAS, SF3B3, TAF4, CNOT4, SON, HNRNPA0,
PUM1, TSC22D2, FOSL2, EPRS1, EGR1, PSG1, CREB1, MOV10L1, ADRM1, TASOR, CENPV, MNT, DDX17, ZNF592, CNTNAP3B, AKAP11, IRF2BP2, CHAMP1, GLRX, NUP153, LIN28A, UBR4, CABLES2, ACAP1, PLEKHA1,
PRRC1, WNK1, TAB1, LMNB1, GMEB1, UBAP2L, YTHDF1, PRKDC, SMG7, MAGEB6, MLXIP, ZNF512B, ABLIM1, PAXX, LRIF1, SEC24B, AP1M1, TPD52L2, JUND, TXNL4A, RANBP2, LMNA, MCM3AP, SCRIB, UBN1,
ZNF281, ARID3B, MDH2, NFE2L1, BCL9L, ZC3H14, BICRAL, PRRC2B, ZBTB20, TNRC6C, THYN1, GZMB, NFRKB, JUNB, ARHGAP27, SIN3A, RIGI, INPP5D, GNAI2, LGMN, RAD23B, IRF2BP1, PGLS, ZNF25, ADNP,
BPTF, SUPT20H, PHC3, LDHA, DIDO1, R3HDM1, YRDC, POM121C, LASP1, YTHDF3, HCLS1, GATAD2A, TUBA4A, ZYX, LIN54, DCP1B, YLPM1, SATB1, PSMD2, LLGL1, NR3C1, POU2F1, ZNF384, RBM4, MYH7B,
ADD1, NFIA, NFATC2, NCOA5, PRSS8, CRTC3, VIM, ATF1, OGA, TCF20, IKZF2, MLLT6, CKAP5, PRDM10, VEZF1, DNAH10, ZC3H4, MATR3, HSP90AB3P, GALNT4, DNAH1, SCAF8, N4BP1, PRKCSH, SP4,
RUNX1, PRP4K, CUL4B, QRICH1, PRSS41, KDM3B, IQGAP3, ATXN7L1, CHTF8, MAFK, TPR, FOS, ELK3, FER1L6, TRIM37, ANXA2, ATM, AHNAK, BBX, NPC1, EPS8L1, AKAP8, PHF1, SKI, CAND2,
EP400, SPTBN1, LAGE3, ZW10, SEMA3A, FNBP4, MAVS, ZHX2, GMEB2, RBM14, FUS, ARNT, YEATS2, XIRP2, MACROH2A1, INTS12, MAP4, IRF2BPL, RARB, KMT2A, PRKG1, IKZF1, SMARCD2, ACTB, SUGP1,
TLE5, PRRC2C, CNOT1, SLC25A30, TAF9, ELF1, TAF6, SCAF11, UBE3A, SEC23IP, RBM27, ODAD2, GAPDH, PLEC, RBM26, AMPD2, TASOR2, PDLIM5, EWSR1, PPIA, TAF9B, TJP1, CBL, PRPF19, ITSN2,
NASP, BRD8, SRGAP1, LPP, NCKAP5, LMO7, CNOT6L, HIVEP2, CAPN3, AAK1, GIT2, GTF2A1, EIF4G3, AZF1, RNASET2, JUN, METTL13, LRRFIP1, FIP1L1, GABPA, ZFYVE19, TRIM31, H2BC3, MED1, ELF2,
CHD8, BRD2, HECTD1, TLE4, NOL8, TXNDC12, FOXP1, GIMAP7, RO60, GABPB1, CDK13, ORC3, ANKRD17, NUP214, SNTG2, ATF7IP, ZNF544, ACTA2, CEP295, NCOA6, IQGAP2, NOP2, ERP44, RPLP2, ARHGAP4,
MEF2D, SCN11A, SAP30BP, MAN2A2, FLI1, UBAP2, RPS16, FOXK1, MYH10, DDX5, ARHGAP45, AGFG1, NFYC, EMSY, SP100, ARHGEF6, HNRNPUL1, TAB2, RERE, PCMT1, PHF21A, CLIP1, UBQLN4, HADHA, ESYT1,
AGFG2, SUPT16H, CRTC2, NOTCH1, VPS37A, SYNE1, DYNC1H1, ZFR, VPS16, SUPT6H, UNC13D, ACTN1, DMXL1, LGI4, DOCK11, NFYA, INPPL1, HCFC1, CEP57, EYA3, UBQLN2, HNRNPA2B1, BRD4, ATF2, RSPRY1,
CCAR1, INHBA, PPM1A, NEDD9, PPP6R2, PDLIM2, NUP98, ADAR, GATAD2B, MYH9, BICRA, PSMD14, NCOR1, SRRM2, ARID1A, NEDD4L, PDS5B, TAF5, EGR2, EMD, IPO7, MAPK1IP1L, NUP62, JMJD1C, FLNA,
LAMP1, SPEN, NUP58, CASP6, CCNK, ANKHD1, NR5A1, RPRD2, TTN, TOX4, RNF213, SLFN5, PTPN6, HSP90AB1, MAPK8IP3, NUCB1, IQGAP1, LTN1, PICALM, SEC31A, RBM12, APEX1, ARHGEF11
